Gene list: nup98
Species: Danio rerio
Database: FishEnrichr library GO Biological Process 2018
Set type: genes annotated to a Gene Ontology biological process

Genes (53):
- ap3d1 (adaptor related protein complex 3 subunit delta 1)
- arl4aa (ARF like GTPase 4Aa)
- arl4ab (ARF like GTPase 4Ab)
- arl5a (ARF like GTPase 5A)
- arl5c (ARF like GTPase 5C)
- evi5a (ecotropic viral integration site 5a)
- evi5b (ecotropic viral integration site 5b)
- fam53b (family with sequence similarity 53 member B)
- hid1a (HID1 domain containing a)
- hid1b (HID1 domain containing b)
- ipo9 (importin 9)
- napga (N-ethylmaleimide-sensitive factor attachment protein, gamma a)
- napgb (N-ethylmaleimide-sensitive factor attachment protein, gamma b)
- npm3 (nucleophosmin/nucleoplasmin, 3)
- nup153 (nucleoporin 153)
- nup155 (nucleoporin 155)
- nup42 (nucleoporin 42)
- nup93 (nucleoporin 93)
- pttg1ipa (PTTG1 interacting protein a)
- pttg1ipb (PTTG1 interacting protein b)
- rab32a (RAB32a, member RAS oncogene family)
- rab32b (RAB32b, member RAS oncogene family)
- rab33ba (RAB33B, member RAS oncogene family a)
- rab3ab (RAB3A, member RAS oncogene family, b)
- rab42b (RAB42, member RAS oncogene family)
- rab8a (RAB8A, member RAS oncogene family)
- rab8b (RAB8B, member RAS oncogene family)
- rab9a (RAB9A, member RAS oncogene family)
- rab9b (RAB9B, member RAS oncogene family)
- rabgap1l (RAB GTPase activating protein 1-like)
- rabl2 (RAB, member of RAS oncogene family-like 2)
- rabl3 (RAB, member of RAS oncogene family-like 3)
- sgsm2 (small G protein signaling modulator 2)
- sgsm3 (small G protein signaling modulator 3)
- si:ch211-208k15
- si:ch73-182a11
- si:dkeyp-19e1
- stx4 (syntaxin 4)
- stx6 (syntaxin 6)
- tbc1d1 (TBC1 (tre-2/USP6, BUB2, cdc16) domain family, member 1)
- tbc1d2 (TBC1 domain family, member 2)
- tbc1d4 (TBC1 domain family, member 4)
- tbc1d5 (TBC1 domain family, member 5)
- tbc1d8 (TBC1 domain family member 8)
- tmed2 (transmembrane p24 trafficking protein 2)
- tmed3 (transmembrane p24 trafficking protein 3)
- tmed4 (transmembrane p24 trafficking protein 4)
- tmed5 (transmembrane p24 trafficking protein 5)
- tmed6 (transmembrane p24 trafficking protein 6)
- tmed7 (transmembrane p24 trafficking protein 7)
- uso1 (USO1 vesicle transport factor)
- zgc:100918 (zgc:100918)
- zgc:110286 (zgc:110286)
